# PMC9999213-mmc1.xlsx-DEGs Vs 2D-DEA NB MSC EC PSc Vs NB 2D MSC

Organism: Homo sapiens
Source: Enrichr library Rummagene transcription factors
Set type: gene sets mined from supplementary tables of open-access papers
Resource: https://rummagene.com/

Genes (486):
AASDHPPT, ABCB7, ABCC3, ACTR10, ACTR3, ADAMDEC1, ADAMTS2, ADGRA3, ADGRB1, ADSS2, AKAP8L, ALDH18A1, ALG8, AMD1, ANKDD1A, ANKRD45, ANKZF1, ANXA1, AP1S1, ARHGAP36, ARL1, ARL14EP, ARL15, ARRDC3, ARRDC4,
ATF4, ATG5, ATP10D, ATP6V1G3, ATR, AZI2, BAG1, BCHE, BCL2L2, BCOR, BOP1, BPHL, BUB1, C1QTNF3, CABCOCO1, CABLES1, CALCOCO2, CALR, CALR3, CAPN6, CASP8AP2, CCDC112, CCDC136, CCDC150, CCDC163,
CCDC169-SOHLH2, CCKAR, CDC14B, CDC14C, CDKL1, CDKN2AIP, CEP112, CEP41, CFAP20DC, CFAP36, CFAP68, CGA, CLDN18, CLDN20, CLK1, CLU, CNOT2, CNOT7, COG2, COL14A1, COPB2, COPS3, CPE, CPNE3, CRABP2,
CRACDL, CRBN, CRLS1, CRYGS, CSGALNACT1, CTR9, CWC22, CWC27, CYGB, CYLD, CYP27B1, CYRIB, DBR1, DDX1, DDX59, DENND6A, DFFB, DGCR8, DHX9, DIXDC1, DLG4, DLX5, DNAJA1, DNAJB4, DNAJC18,
DNM1L, DTWD1, DYNC2I1, E2F5, EDNRA, EFCAB11, EGR1, EIF4G2, ELAVL2, ELP4, EMSY, ENC1, EPC1, EPC2, EPRS1, ERCC6L2, ESRRG, ETNK2, ETV6, EXOC6B, FAM117B, FAM135A, FAM227A, FAM227B, FAM91A1,
FBXL17, FBXL3, FBXO15, FCF1, FCHSD2, FKBP6, FLRT3, FPGT, FPGT-TNNI3K, FRRS1L, FYN, FYTTD1, GABBR1, GABPB1, GAD1, GALK2, GALNT5, GAR1, GCNT2, GEMIN7, GFI1, GFRA1, GLUD1, GLUD2, GMNN,
GNB4, GNGT2, GPR180, GPR37L1, GPRIN3, GRIA4, GTF2H3, GTF3A, GTPBP10, GTPBP4, H1-6, H2AC4, H2AC8, HAPLN2, HDX, HERPUD1, HGF, HIF1A, HIVEP1, HNRNPA0, HOOK2, HPF1, HS6ST3, HSF4, HSPA5,
HUNK, ID2, ID3, IDE, IFIT3, IFT74, IGFBP3, IGSF8, IKZF4, IKZF5, IL18BP, IMPACT, INSRR, INTS13, INTS14, ITGA6, ITGB3BP, JKAMP, JUN, KATNBL1, KCTD19, KIF26B, KIZ, KLHDC2, KLHL15,
KMT2A, LACTB2, LAMTOR3, LAS1L, LENG8, LIN52, LLPH, LMBR1L, LMNB1, LPAR6, LPGAT1, LRRC40, LRRC42, LRRCC1, LYPLA1, LZTFL1, MALT1, MAN2B2, MANEA, MANF, MAPK9, MBIP, MCM7, MCTP2, MCU,
MED30, METTL18, MICAL1, MICU2, MIER1, MIS12, MIS18A, MIS18BP1, MNMIP1, MOCS2, MRAS, MRPL1, MRPL13, MRPL3, MRPL30, MRPS27, MS4A6A, MS4A6E, MSH5, MTHFD2, MTIF2, MTMR9, MTUS1, MVB12A, NAP1L5,
NARS1, NEB, NEDD4L, NEK10, NFASC, NFXL1, NFYB, NIFK, NIPAL2, NMD3, NPEPL1, NPFFR2, NPY, NQO1, NRCAM, NRG1, NRP2, NSMAF, NTNG1, NTS, NUDCD3, NUDT21, NUF2, NVL, NXT2,
ODC1, OLA1, OLFML2B, OR10W1, ORC4, PAK1, PAK2, PAPPA2, PARPBP, PARVA, PATE3, PCDH18, PCMTD2, PCYT2, PDE4B, PDGFA, PDRG1, PFDN4, PGM2, PHAF1, PHAX, PHYHIPL, PIBF1, PIGN, PITPNC1,
PLAA, PLBD2, PLK2, PLS3, PMFBP1, POLA1, POLD3, POLH, POLQ, PPA1, PPBP, PPFIBP1, PPID, PPM1L, PPP1R15A, PPP2CA, PRIMPOL, PRPSAP1, PSMA4, PSME3IP1, PSTK, PTH, PTPRG, PTPRN, PVRIG,
RAB26, RAD52, RARS1, RASAL1, RBBP5, RBM39, RBM45, RFTN2, RHEBL1, RHOT1, RIOK1, RIOX2, RMND1, RMND5A, RNF112, RNF6, RNMT, RNPC3, RSL24D1, RSPH4A, RSRP1, RWDD2B, SCRN3, SCYL2, SEC23IP,
SEC61A2, SEMA6D, SERPINF1, SERTAD3, SFRP1, SH2D7, SH3GLB1, SIRT1, SIRT4, SKIC3, SLAIN1, SLBP, SLC16A9, SLC20A2, SLC25A20, SLC25A33, SLC2A10, SLC35A5, SLC35D1, SLC38A2, SLC38A6, SLC4A5, SLC5A6, SLC7A11, SLX4,
SMARCA5, SMC2, SMG8, SNTB1, SNUPN, SNX13, SNX4, SNX6, SOHLH2, SPARCL1, SPATA18, SPDYE4, SPIN4, SPRED3, SPTLC2, SRSF3, SRSF5, SRSF8, SSH2, SSRP1, ST7, STAT3, STX18, SUGT1, SUPT20H,
SUPT3H, SYNGAP1, SYT2, TADA2A, TAF7, TAF9B, TAPT1, TASOR, TBCCD1, TBL1X, TBL1Y, TBX3, TCAIM, TCEA1, TCP11L2, TDRD3, TEP1, TFAP2B, TFB2M, THAP1, THEM4, TM4SF1, TMEM150C, TMEM204, TMEM218,
TMEM254, TMEM270, TMEM39A, TMEM50B, TMEM91, TNNI3K, TNS3, TOMM70, TPM1, TPM2, TRIP11, TRMT1, TRPA1, TSPAN9, TSSK3, TSTD3P, TTC27, TTK, TUBB1, TXNDC11, TXNIP, TXNRD1, UBE3B, UBLCP1, UBR4,
UNG, UPRT, URI1, USP33, USP6NL, USP8, VCPKMT, VEGFD, VIP, VPS45, VSNL1, VWA8, WDR48, WDR90, WNK3, YAE1, ZBTB40, ZC3H12C, ZC3H15, ZCCHC7, ZDHHC15, ZFAND1, ZMAT4, ZNF219, ZNF266,
ZNF287, ZNF32, ZNF334, ZNF410, ZNF507, ZNF518A, ZNF526, ZNF561, ZNF562, ZNF623, ZNF711

Study: PMC9999213
